autosomal dominant distal hereditary motor neuronopathy 11
Homo sapiens, Alliance of Genome Resources disease annotations

An autosomal dominant distal hereditary motor neuronopathy that is characterized by juvenile or young-adult onset of distal limb muscle weakness and atrophy mainly affecting the lower limbs, resulting in gait instability and walking difficulties and that has material basis in heterozygous mutation in the SPTAN1 gene on chromosome 9q34.

Identifier: DOID:0081400
Synonyms: DHMN11; distal hereditary motor neuronopathy 11; distal hereditary motor neuropathy type 11; HMND11
Parent terms: is a autosomal dominant distal hereditary motor neuronopathy
Evidence codes: IAGP association of genotype and phenotype

Associated genes (1):
- SPTAN1 (spectrin alpha, non-erythrocytic 1): implicated, IAGP
